Organism: Homo sapiens
Source: ChEA3 tissue library, liver
Content: genes co-expressed with the factor in samples of this tissue

Co-expressed genes (300):
SMPD4, SOX12, DCTN1, MEX3A, LSM14B, SAP130, PLCG1, HNRNPUL1, WIZ, CTB-50L17.10, ZC3H18, U2AF2, FOXK2, EHMT2, DDX54, CEP131, ZNF777, PELP1, KIF7, QARS, LZTS2, ZNF282, VAX2, TRIM28, ENTREP3,
SPINDOC, IPO4, BAG6, FBXL19, TEDC2, RCOR2, TMEM201, MYBBP1A, SETD1A, PTBP1, KHSRP, NACC1, NELFB, DNAAF5, PATZ1, PYCR1, HOXA3, ARFGAP1, NT5DC2, PRCC, SP5, TAF6, REXO4, SMARCA4, CARM1,
SH3GL1, SEPTIN9, CCT3, ALYREF, AC068134.10, CCDC71, HS6ST1, TAOK2, PRRC2A, EVI5L, PLCB3, ZNF668, PIAS4, RP13-685P2.7, PRPF6, FANCG, VARS1, SMG5, NAT14, TAF4, TNPO2, PYGO2, FAM171A2, RPTOR, SENP3,
LLGL1, BORCS8-MEF2B, LIMK1, ARHGEF11, FGD1, NONO, ZNF213, PPP1R37, TPD52L2, YKT6, GNA12, ABCF1, CABIN1, RPS7, TBC1D10B, PPM1G, RBM15B, LMNB2, TTYH3, HDGF, NOC2L, PIK3R2, HOMER3, CENPB, WDR6,
PRPF19, IGLVIVOR22-1, NUCLEOLIN, CIZ1, ETV4, STK36, ZNF579, SCAF1, BTBD2, RANBP3, DLX1, HSD17B1P1, ZSWIM5, AIFM3, QSOX2, ZNRF3, MINK1, ADAM11, NLE1, RNF31, AXIN1, ERCC2, FERMT1, GNL1, MEX3D,
ZNF74, FRS3, B4GALT2, DHX37, CPSF1, ATF6B, OPRL1, RNF40, TNRC18, RAVER1, ZNF646, KRABD3, MTA1, ZNF865, NCOA5, PBX2, PHYHIPL, SMYD5, DCAF15, CEP250, MAP4K4, DHX16, ZNF503, RALY, DVL1,
ZNF890P, ZNF768, ZBTB22, MED24, NCKAP5L, SNX12, CDT1, KLC2, STRN4, SNRNP200, CERS1, FAM168B, PKN1, SBF1, CACTIN, CBX1, SART1, RECQL4, MAP2K7, ATXN7L3, GTF2F1, CCDC102A, CCAR2, RAI1, POLR3A,
RABL6, EIF3B, TRAF7, FGFBP3, SH3BP5L, ZMYND19, RP11-100G15.7, CHST14, KCTD2, ARHGAP39, COL6A4P1, ZNF787, RP11-1212A22.1, CCDC137, ZNF362, PLXNA1, MED12, SF3B2, POLR1A, PPP2R3B, ERF, UBQLN4, GOLGA2, FTSJ3, CUEDC1,
CHRND, NPM3, SLC39A7, GSK3A, PDAP1, DNAAF8, CTC-281F24.5, GJD3, BTN2A3P, INTS1, HDLBP, MED22, PPFIA3, ANKRD52, TSSK6, SSC4D, CSNK1G2, TEAD3, EPOP, DVL2, DLG5, SMARCD2, ANO7, RPL27, STK35,
CCDC97, TMEM184B, FBL, MAP2K2, RP11-1166P10.1, SAMD4B, PCNX3, CAD, ACTN4, MIER2, RPL27A, TEKT2, NFKBIL1, UPF1, WDR46, RAC3, RTEL1, EEF1G, NAGPA, C19orf47, ZNF496, GTF3C1, DNAJC5, ZNF319, STK25,
CUL7, DVL3, PRMT1, LMNA, PLEKHG4, MNX1, LRRC45, GATAD2A, MAP3K10, CLSTN1, RAB35, CHTF18, PSMC3IP, LDOC1, HTATSF1, PRAG1, TSSK5P, ACIN1, ISL2, GOLGA2P7, WDR62, HNRNPA3, PLD2, HSD17B1, RTL10,
IGFBPL1, PTPN23, SOCS7, CTDNEP1, SCRIB, CPNE1, CHMP4B, DHX30, HNRNPA0, MYBL2, MAMSTR, PIP5K1C, IQGAP3, RPL28, MBD3, SCX, XRCC3, XXBAC-B562F10.12, VWA5B2, ZNF783, AL365181.1, GNB1, ANKRD23, CFAP184, SAPCD2

Transcription factor: ZBTB12 (zinc finger and BTB domain containing 12)
